ETV2 (ETS variant transcription factor 2)
Homo sapiens, ChEA3 tissue library, endocrine glands

Content: genes co-expressed with the factor in samples of this tissue

Co-expressed genes (300):
TSEN54 CNOT7P1 BRD7P2 CCL23 NOSIP HNRNPA1P17 EEF1GP8 PRMT2IP ZDHHC8BP TLCD4-RWDD3 RBP5 RP11-23J18.1 ARRDC1 RP11-314N13.10 CLEC18A CCS NELL1 RP4-635E18.9 FBXW4P1 ENTR1P2 RP11-815J4.5 GXYLT1P2 XTBD1P1 RP11-232D9.2 AC073464.4
ORM2 RASSF1 AP002381.2 UGT3A1 CSNK1A1L ENKUR SERPINI2 SERTAD3 CLXN HIGD1AP1 AC005019.2 HOXB8 SYN3 ACTG1P11 ACTG1P2 CCT6P2 LAX1 ANPEP IFT43 STX18 METTL26 GRK7 TMEM185A CFL1P2 CTD-2086L14.1
ZNF710 AC004980.9 EXOC3L2 TUBG2 AL356289.1 KBTBD3 PDRG1 CYP2B7P CAPN13 RWDD3 VAMP5 ZCCHC17 RPL8P2 AL353662.1 TMEM88 PIWIL3 RPL23AP43 RP11-705C15.2 ERAL1 RP5-859M6.1 SLC25A5P1 ZNF593 LIAS AGBL2 ENKD1
ZIK1P1 LDB1 XTBD1 ZSCAN10 MCUB PCCB NPHP1 ZNF257 TDRD1 IMP4 SUCLA2 RP11-96L14.7 KRABD4 DCAF4L1 ENTR1 SLC25A38 MRPL49 MAML1 GALNT13 TOX3 CDKL3 LMX1B TCP11L1 NUDT16L1 FGF22
CFHR1 GAPDHP71 CPSF4 HNRNPA1P6 B9D2 AHSA1 RAB3A EEF1A1P4 PTRH1 USP4 ZNF391 PNPLA3 FAM180B ODAD1 RP11-3K16.1 XRCC1 AC009245.3 FAM13C UBE2L6 FSD1 AC010468.1 ARL2 PPP5C ITIH1 TRPV3
CAMTA2 CDK2AP2 BNIP3P37 LDHC TMEM223 PSMD10 NIPA2 CCM2 DNAJC19 FRG2C CTD-3105H18.18 ZSWIM7 ACVR2A MUM1 RP11-64K7.1 PDIA5 MTCO3P13 SH2D6 C4orf33 GSTA9P RNF181 KNG1 GSTA3 SDHD CRIPTO3
RP11-472B18.1 RARS2 POLR2I DZIP1 RPL35P5 PLRG1 STK32C LRRC37A6P CH17-60O17.11 IGHVII-44-2D AC019050.1 RP11-339A7.1 ESR2 AC013474.4 VENTXP4 RP11-453N18.1 GYG2P1 VPS4A ODCP GIMAP7 CXXC4 EVA1A APOBEC3A CUL1 ATOX1
TUBB4A COPS4 SMIM10L2B RP11-215A21.2 METTL6 RPIA LYSMD1 SLC12A3 MRPL19 GRM7 MAPDA RP11-313J2.1 WASH3P RP11-307A17.2 KCNK10 EFCAB5 CDC42EP1 RMND5B AKR7L NPM1P33 KLK2 SLC25A19 MAP1LC3B2 ANKRD45 INSL6
RP11-506B6.7 C2CD2L CTD-2318O12.1 RP11-80H18.3 FAM9B ZNF563 PLPP7 XKR5 SF3B5 NUP54 POMK HLA-J ZNF681 ARMCX1 ZNF271P ASPA SIVA1 LA16C-431H6.6 RPL12P4 TSPAN17 MTG2 TECPR1 SEC11C LRRC37A16P KIF6
RP11-1012A1.4 FBL TRIM46 CMKLR2 DDTL TMOD2 ASB13 MYL10 VTI1B NHP2 RP11-244E17.1 FAHD1 CCDC62 RP11-310N16.1 MKRN3 MAGEA13P GEMIN2 MOCS3 SKIDA1 CTD-2014B16.2 NTN5 ZNF358 NOSTRIN DDIT4 GPATCH1
CCT5 ANKRD13C UTP11 ISG15 SNRPE FAM74A4 DLEC1 SIAH2 RECQL4 NCR1 AC069513.1 MCTS1 GYPC C8orf44 TNRC18P2 HSP90AB7P SPRYD4 NDUFA12 SNRPF SIGLEC1 NPIPA7 ECHS1 RP11-613E4.5 TACO1 CATSPER2P1
KIF3C FFAR4 SPOP ZNF418 DCX SGSM3 FBRSL1 PRAMEF1 MADCAM1 RP11-434D2.11 DSG3 DMAP1 AC092106.2 CH17-60O17.4 RPL12P23 ACTR3BP5 AC080002.1 FLAD1 POLR3B RP11-412B14.2 AC012078.2 NDEL1 CTC-830E23.1 RP11-88E18.1 UBE2L5
